# Trisomy 17 mosaicism

Organism: Homo sapiens
Source: Enrichr library Rare Diseases AutoRIF ARCHS4 Predictions
Set type: genes associated with a disease
Resource: https://amp.pharm.mssm.edu/geneshot/

Genes (200):
HIP1R, NACC1, TMEM151B, HCFC1, ILF3, EIF4G1, MTSS2, YWHAG, TNPO2, NEURL4, DLG4, MYRF, GTF3C1, NCOR2, CHD4, EEF2, ATP1A3, B4GALNT4, BAG6, SLC25A23, RAB6B, PAQR6, HIPK2, DDR1, CSNK1E,
LMNB2, SYNGAP1, PTPA, CADM3, KIF3C, DVL3, MTURN, AP3D1, CALM3, DYNC1H1, MEGF8, ARF3, ADAM11, CLSTN3, ACAP3, FAM168A, TAOK2, INTS1, NUMA1, SREBF2, CELSR2, LGI3, NDRG2, ASPNAT, GABBR1,
KCNJ10, SEZ6L2, SCAMP5, KLC2, PRR12, PSMD3, NCDN, TCF3, NYAP1, GANAB, TMEM132A, MPRIP, SRCIN1, LSM14B, SMG5, PTMS, CACNG7, PODXL2, LARP1, GNB1, CDC42BPB, HNRNPUL1, AP2B1, SCAF1, PRPF8,
PIK3R2, GTF2I, CAMSAP3, GPRC5B, SCRN1, GSK3A, GNAO1, PTBP1, CNTNAP1, U2AF2, SMARCD1, BSN, KIF1A, NCS1, REPIN1, KCNJ9, SLC22A17, LMTK3, DCTN1, FUS, DNM1, BRSK2, CHERP, APP, MAPK8IP3,
CIC, SEPTIN3, CDK16, PDZD4, RAP1GAP, KCNQ2, MINK1, CEP170B, MTCL2, CARM1, PLCG1, FAM131B, HNRNPUL2, ARHGEF25, TRIM28, ATXN2L, RANGAP1, PTPN23, PRRC2B, FADS2, ANKRD52, AGAP1, ABCA2, FMNL2, SMARCA4,
MAPK8IP2, PCDHGC3, B3GAT1, CERS1, ADGRB2, ATN1, SRRM2, RTKN, BTBD2, SBF1, PLXNB1, UBQLN4, FAM168B, THRA, CDK18, PRPF19, CLPTM1, MLLT1, SPTBN2, ARHGAP33, MARCKSL1, APLP1, MAPK8IP1, DAG1, BRSK1,
PRRC2A, PTOV1, HCN2, AGAP3, PPFIA3, KCNC3, CCAR2, ZC3H7B, UBA1, KHSRP, FBXL19, ADGRL1, GDI1, CLIP2, RNF187, DAB2IP, OLFM2, MAP4, EPB41L1, DYNLL2, PKD1, DNAJB2, TUBB4A, NLGN2, NRXN2,
IGSF8, ZNF664, ARHGAP35, DIRAS1, SCRIB, STMN3, ADORA1, VAV2, RIMS3, GNL1, CLUH, RP5-1187M17.10, PIP5K1C, MTA1, CLIP3, SPTAN1, CADM4, PTPRS, TPPP, PLXNB3, LLGL1, GIT1, PLEKHB1, USP5, SLC25A22
